Pathway: Trandolapril Action Pathway
Species: Homo sapiens
Database: SMPDB, Enrichment Map gene sets
Identifier: SMP0000157

Genes (3):
- REN (renin)
- ACE (angiotensin I converting enzyme)
- AGT (angiotensinogen)
